Glycoside hydrolase, family 22
Homo sapiens, Harmonizome dataset InterPro Predicted Protein Domain Annotations

Link: https://www.ebi.ac.uk/interpro/entry/IPR001916
Set type: protein domain
Association: protein-protein domain associations by sequence similarity to domain signatures
Measurement: association by computational motif search

Genes (8):
- LALBA (lactalbumin alpha)
- LYZ (lysozyme)
- LYZL1 (lysozyme like 1)
- LYZL2 (lysozyme like 2)
- LYZL4 (lysozyme like 4)
- LYZL6 (lysozyme like 6)
- SPACA3 (sperm acrosome associated 3)
- SPACA5 (sperm acrosome associated 5)
